negative regulation of glial cell migration
Homo sapiens, miEAA, miRPathDB GO Biological process mature

microRNAs (1):
hsa-miR-183-5p
